Organism: Caenorhabditis elegans
Source: singleCellBase
Tissue: Embryos

Markers, PMID 31488706 (1):
hlh-8

Cell type: Mesoderm, Embryos
Papers: C. elegansA lineage-resolved molecular atlas of embryogenesis at single-cell resolution
